Organism: Homo sapiens
Source: Enrichr library GeDiPNet 2023
Set type: genes associated with a disease
Resource: http://gedipnet.bicnirrh.res.in/

Genes (77):
ABHD12, AFG3L2, AHCY, AIFM1, AMACR, ATP1A1, B4GALNT1, BSCL2, CLCF1, CLP1, COL6A1, DARS2, DHH, DNAJC3, DNM1L, DNM2, FDX2, GALC, GBA2, GJB1, HADHA, HADHB, HNRNPUL2-BSCL2, IARS2, IFRD1,
IGHMBP2, KIF1A, KIF5A, LAMA2, MME, MPV17, MPZ, MRE11, MT-ATP6, MT-ND1, MT-ND2, MT-ND3, MT-ND4, MT-ND5, MT-ND6, MT-TK, MT-TL1, MT-TV, MT-TW, NEFH, NEFL, NGLY1, OPA1, PDK3, PDYN,
PEX6, PEX7, PHYH, PIK3R5, PLA2G6, PNKP, POLG, PPP2R2B, RFC1, RNASEH1, RPIA, RRM2B, SACS, SCYL1, SETX, SH3TC2, SLC52A2, SPG7, SPTLC1, SPTLC2, TDP1, TFG, TTR, TYMP, UCHL1,
XPA, XRCC1

Gene set: Sensorimotor Neuropathy
